# Slow-channel congenital myasthenic syndrome

Organism: Homo sapiens
Source: Orphanet rare diseases and associated genes

Associated genes (4):
- CHRNA1 (cholinergic receptor nicotinic alpha 1 subunit): disease-causing germline mutation(s) (loss of function), PMID:20301347
- CHRNE (cholinergic receptor nicotinic epsilon subunit): disease-causing germline mutation(s) (loss of function), PMID:20301347
- CHRND (cholinergic receptor nicotinic delta subunit): disease-causing germline mutation(s) (loss of function), PMID:20301347
- CHRNB1 (cholinergic receptor nicotinic beta 1 subunit): disease-causing germline mutation(s) (loss of function), PMID:20301347

Identifier: ORPHA:716765
Parent terms: is a Congenital myasthenic syndrome with kinetic defect
